CCN4 (Homo sapiens): relations recorded in MSigDB transcription factor motif sets

CCN4 has its expression controlled by ATF1; ATF2; ATF3; CREB1 [PMID 19238344]; HOXA9; IL10; JUN; MEIS1; PTF1A; TGIF1.